Organism: Rattus norvegicus
Source: miEAA, miRWalk GO mature

microRNAs (1):
rno-miR-34a-5p

microRNA set: GO0002040 sprouting angiogenesis
